Organism: Drosophila melanogaster
Source: TransmiR v3, ChIP-seq

Level 1: binding at a predicted promoter (97):
- dme-let-7
- dme-mir-100
- dme-mir-1003
- dme-mir-1006
- dme-mir-1012
- dme-mir-1013
- dme-mir-1016
- dme-mir-10404
- dme-mir-11182
- dme-mir-12
- dme-mir-125
- dme-mir-13b-2
- dme-mir-190
- dme-mir-193
- dme-mir-2283
- dme-mir-2489
- dme-mir-2492
- dme-mir-2493
- dme-mir-2494
- dme-mir-2496
- dme-mir-2497
- dme-mir-2498
- dme-mir-2500
- dme-mir-252
- dme-mir-281-1
- dme-mir-281-2
- dme-mir-283
- dme-mir-2a-1
- dme-mir-2a-2
- dme-mir-2b-1
- dme-mir-2b-2
- dme-mir-303
- dme-mir-304
- dme-mir-306
- dme-mir-308
- dme-mir-310
- dme-mir-311
- dme-mir-312
- dme-mir-313
- dme-mir-318
- dme-mir-31a
- dme-mir-33
- dme-mir-3641
- dme-mir-3642
- dme-mir-3643
- dme-mir-3644
- dme-mir-3645
- dme-mir-375
- dme-mir-4911
- dme-mir-4915
- dme-mir-4918
- dme-mir-4940
- dme-mir-4942
- dme-mir-4948
- dme-mir-4949
- dme-mir-4951
- dme-mir-4953
- dme-mir-4956
- dme-mir-4957
- dme-mir-4960
- dme-mir-4962
- dme-mir-4964
- dme-mir-4965
- dme-mir-4967
- dme-mir-4969
- dme-mir-4971
- dme-mir-4974
- dme-mir-4975
- dme-mir-4977
- dme-mir-4980
- dme-mir-4984
- dme-mir-4987
- dme-mir-7
- dme-mir-79
- dme-mir-92a
- dme-mir-92b
- dme-mir-9370
- dme-mir-9372
- dme-mir-9374
- dme-mir-9375
- dme-mir-9377
- dme-mir-9380
- dme-mir-9382
- dme-mir-965
- dme-mir-966
- dme-mir-967
- dme-mir-970
- dme-mir-980
- dme-mir-982
- dme-mir-988
- dme-mir-991
- dme-mir-992
- dme-mir-994
- dme-mir-995
- dme-mir-999
- dme-mir-9b
- dme-mir-9c

Transcription factor: Chro (Chromator)
